Gene list: Hyperparathyroidism
Species: Homo sapiens
Database: Harmonizome dataset HuGE Navigator Gene-Phenotype Associations
Description: A parathyroid gland disease characterized by an overactivity of the parathyroid glands, leading to an excess of parathyroid hormone in the body. (Human Disease Ontology, DOID_13543)
Set type: phenotype
Association: gene-phenotype associations by automated GWAS curation
Measurement: genetic association by text-mining

Genes (11):
CASR, CCND1, CDC73, CDKN1B, CSNK1D, CTNNB1, FRA1H, LEPR, MEN1, RET, VDR
